# growth cone filopodium

Organism: Xenopus tropicalis
Source: Gene Ontology annotations
Aspect: cellular component
Evidence codes: ISS sequence or structural similarity

A thin, stiff protrusion extended by the leading edge of an axonal or dendritic growth cone.

Genes annotated directly (1):
- fmr1 (fragile X messenger ribonucleoprotein 1): located in, ISS

Identifier: GO:1990812
Parent terms: is a filopodium; is a neuron projection; part of growth cone
